Gene-disease associations from all sources, text mining included, DisGeNET
Organism: Homo sapiens

Rainbow Trout Hepatoma: FOS, FOSB, JUN, JUNB, JUND
Raised jugular venous pressure: BMPR2
Ramon Syndrome: ELMO2
Ranula (disorder): NT5E
Rapadilino syndrome: RECQL4, HFM1
Rapid Fatigue of Gait: L1CAM, SOD1, MSL3, TTC19
Rapid neurologic deterioration: SUMF1
Rapidly involuting congenital hemangioma: IGF2, TAC1
Rapidly progressive osteoarthritis: NGF
Rapidly progressive periodontitis: CFB, CXCL8
Rare isolated myopia: LRPAP1
Rat Cholangiofibrosis: CD40LG, GSTP1
Re-entrant atrial tachycardia: TBATA
Re-entrant atrioventricular tachycardia: TTN, TTN-AS1
Reaction to severe stress, and adjustment disorders: EBF1
Reactivation of hepatitis B viral hepatitis: CD19, CD22, EGFR, TNF
Reactive Hemophagocytic Syndrome: HAVCR2, ADA
Reactive Lymphocytosis: RTEL1
Reactive airway disease: PGF
Reactive depression: HDAC5
Reactive gastritis: TP53
Reactive perforating collagenosis: AGER, DPP4
Rebound Insomnia: ADORA2A, GABRB3, LMX1B, MEIS1
Rebound Nystagmus: RPGRIP1
Rebound hyperacidity: CHGA, GAST
Rebound hypertension: GRK2
Received therapy or drug for: BBS4, BBS9, BBS5
Receptive aphasia (finding): LGI1
Recessive sensorineural hearing loss: GJB2, TMC1, MYO7A, SLC26A4
Recombinant chromosome 8 syndrome: REC8, SLC50A1, HTC2
Rectal Diseases: APC
Rectal Lipoma: CLTA, GUCY2D, PTPRC
Rectal Neuroendocrine Tumor: TSC2
Rectal Stenosis: ZIC3
Rectal Stenosis, CTCAE: ZIC3
Rectal Tubular Adenoma: YBX1
Rectal cancer stage I: CDKN2A, CTNNB1, KRAS, H3P10
Rectal pouch: ENO2, S100A1, S100B
Rectal sensation: FAAH, SLC6A4
Rectal tenesmus: GLA, CRP, F2
